microRNA set: CST3
Species: Homo sapiens
Database: miEAA, NPInter mature

microRNAs (10):
- hsa-miR-122-3p
- hsa-miR-1285-3p
- hsa-miR-202-3p
- hsa-miR-30b-3p
- hsa-miR-4269
- hsa-miR-4297
- hsa-miR-548q
- hsa-miR-574-3p
- hsa-miR-608
- hsa-miR-621
